Organism: Homo sapiens
Source: TFLink, small-scale evidence

Targets (11):
- LYL1 (LYL1 basic helix-loop-helix family member): inferred by curator [TRRUST]; PMID 19608273, 29087512
- PCNA (proliferating cell nuclear antigen): inferred by curator [TRRUST]; PMID 17213808, 29087512
- BCL2 (BCL2 apoptosis regulator): inferred by curator [TRRUST]; PMID 15665309, 29087512, 12482855
- IRF3 (interferon regulatory factor 3): inferred by curator [TRED]; PMID 17202159
- CCND1 (cyclin D1): inferred by curator [TRRUST]; PMID 15665309, 29087512
- PRPH (peripherin): inferred by curator [TRED]; PMID 17202159
- IER3 (immediate early response 3): inferred by curator [TRRUST]; PMID 17213808, 29087512
- EPAS1 (endothelial PAS domain protein 1): inferred by curator [TRRUST]; PMID 17213808, 29087512
- TST (thiosulfate sulfurtransferase): inferred by curator [TRED]; PMID 17202159
- MYC (MYC proto-oncogene, bHLH transcription factor): inferred by curator [TRRUST]; PMID 15665309, 29087512
- REN (renin): inferred by curator [TRED]; PMID 17202159

Transcription factor: HOXA1 (homeobox A1)
